Gene-disease associations from all sources, text mining included, DisGeNET
Organism: Homo sapiens

Generalized morning stiffness: CACNA1S, PRG4
Generalized morphea: COL1A2, TGFB1, BTG3
Generalized muscle hypertrophy: SMAD4, SCN4A, ZEB2
Generalized muscle wasting: DUX4
Generalized muscular appearance from birth: AGPAT2, BSCL2
Generalized osteopenia: CD44, TGFB1, PLEKHM1
Generalized papillary lesions: HR
Generalized progressive retinal atrophy: PDE6B, PDC, PDE6A, ADAM9, CCDC66
Generalized pruritus: ATRX, CTLA4, PDCD1, TRPV1, MAGT1
Generalized reticulate brown pigmentation: POLA1
Generalized seborrheic dermatitis: C5
Generalized social phobia: SLC6A4
Generalized tetanus: BTBD8
Generalized tonic-clonic seizures on awakening: CACNB4, CLCN2, EFHC1
Genetic Brain Disorders: TFPI
Genetic anticipation with paternal anticipation bias: ATXN1, ATXN7
Genetic hyperferritinemia without iron overload: FTL
Genetic lipodystrophy: GZMH, GZMB, AGPAT2
Genetic recurrent myoglobinuria: COX1, COX3, LPIN1
Genetic transient congenital hypothyroidism: DUOX2
Genital Diseases, Male: AR
Genital Edema: PIEZO1
Genital Edema, CTCAE: PIEZO1
Genital Infantilism: CYP19A1
Genital Vulvovaginal Candidiasis: LTF
Genital hernia: COL1A1, COL5A1, COL5A2
Genital lichen planus: CDKN2A, H3P10
Genital lichen sclerosus: MSH3, TP53, CDT1
Genital tuberculosis: HSPD1
Genitopatellar Syndrome: KAT6B, LMX1B, TBX4
Genitourinary dysplasia: HRAS, NRAS, RASSF7
Genitourinary symptoms: TNXB, NLGN3
Genomic Instability: CCND1, SULT1A1, SIRT1, FBXW7, SPRTN
Germinal inclusion cyst of ovary: MMP7, PTGS2, TP53
Geroderma osteodysplastica: GORAB, PYCR1, GORAB-AS1, ATP6V0A2, B3GAT3
Gerstmann Syndrome: PCAT2
Gestational Diabetes Insipidus: LNPEP, SLC2A4
Gestational choriocarcinoma: TP53, BSG, CDKN1C, DKK1, LAMA1
Gestational diabetes mellitus, class A>1<: ADIPOQ
Gestosis: CDH5
